PMC6451309-12885 2019 5537 MOESM2 ESM.xlsx-MYC BL Vs DLBCLpos-X MYC
Homo sapiens, Enrichr library Rummagene transcription factors

Study: PMC6451309
Set type: gene sets mined from supplementary tables of open-access papers
Resource: https://rummagene.com/

Genes (80):
DGKG, SHISA7, VCAN, SBNO2, ZC3HAV1L, LRRC8B, HMX2, BCL2L10, CBR1, CAPN12, GTF2IRD1, APOL6, FHL1, FERMT1, LRP2, GPR88, TNFSF10, CRACD, ST7L, HHAT, OXLD1, SHISA3, EVI2B, KDM5C, ADAMTS17,
CCSER1, PLD5, RAB33A, ACOT9, NACC2, SELP, CHRAC1, HSF5, IFT38, LGALS1, LTC4S, PCOLCE2, GPM6B, PRXL2C, PLCB2, TEAD4, CDK20, H2BC5, RIPK3, SHANK1, HSD17B10, BMPR1B, FARP1, FGFR1, TNFSF14,
FUT4, ZNF518B, CLEC11A, THNSL1, HS3ST3B1, LTK, SLC35G2, COMP, ELMOD1, TTC38, FUCA2, PIWIL4, IRAK3, MECOM, ARHGAP10, KCNN4, CELSR1, ANKS1B, LAMP3, DYNLL2, MMP24, DUSP6, GP5, ZNF880, KCNK13,
ANXA9, ARHGEF39, PAPLN, ACKR3, ZSWIM6
